Organism: Mus musculus
Source: MSigDB 2026.2.Mm, Mammalian Phenotype Ontology

Members (1815):
1700010I14Rik, 1700028K03Rik, 1700052I22Rik, 1700102P08Rik, 4930447C04Rik, 4930451I11Rik, 4930590J08Rik, Aaas, Abca1, Abca2, Abcb4, Abcd1, Abcg5, Abcg8, Abhd10, Abhd16a, Abl2, Acadl, Acbd5, Acd, Ace, Ache, Acox1, Acrbp, Acsl4,
Actb, Actl6b, Actl7a, Actl7b, Actrt1, Actrt3, Acvr2a, Adad1, Adad2, Adam1a, Adam2, Adam24, Adam3, Adam5, Adam7, Adamts1, Adamts15, Adamts2, Adamtsl2, Adcy10, Adcy3, Adcyap1, Adcyap1r1, Adgb, Adgrd1,
Adgrg1, Adgrg2, Adipor2, Adra1b, Adra2b, Adrm1, Aff1, Aff4, Afp, Agbl5, Agfg1, Agpat1, Agpat3, Agps, Agtpbp1, Ahr, Aimp1, Aire, Airn, Ak7, Ak9, Akap1, Akap12, Akap13, Akap3,
Akap4, Akap9, Akr1a1, Akr1c18, Akt1, Aktip, Aldh2, Alk, Alkbh1, Alkbh5, Alppl2, Alx3, Ambp, Amh, Amhr2, Anapc7, Ank, Ank1, Ankrd31, Ano5, Antxr1, Antxr2, Anxa7, Ap1g1, Ap3b1,
Ap3d1, Apaf1, Apc2, Apela, Aplnr, Apob, Aprt, Aqp2, Aqp4, Aqp8, Ar, Arb2a, Arhgap1, Arhgdia, Arhgef15, Arid1b, Arid4a, Arid5b, Arl2bp, Arl6, Armc12, Armc2, Armc3, Arnt, Arrdc5,
Arsa, Arsb, Arv1, Asb4, Ash1l, Asph, Aspm, Astl, Asz1, Atad2b, Atat1, Atcay, Atf4, Atf7ip2, Atm, Atn1, Atp10a, Atp13a3, Atp1a4, Atp2a2, Atp2b2, Atp2b4, Atp6ap2, Atp7a, Atp7b,
Atp8b3, Atp9a, Atxn2, Atxn7, AU040320, Aurkc, Axdnd1, B3gnt5, B4galnt1, B4galt1, Bag5, Bard1, Bax, Baz1a, Baz1b, Bbip1, Bbof1, Bbox1, Bbs1, Bbs2, Bbs4, Bbs5, Bbs7, Bckdk, Bcl2l1,
Bcl2l2, Bcl6, Bcorl1, Bdnf, Bend2, Best1, Bicc1, Bicral, Bmal1, Bmi1, Bmp15, Bmp2, Bmp4, Bmp8a, Bmp8b, Bmpr1b, Bnc1, Boll, Borcs7, Brca1, Brca2, Brd7, Brdt, Brip1, Brme1,
Brwd1, Bscl2, Bsg, Btbd18, Btg4, Btrc, Bub1, Bub1b, Bud31, Bzw1, C1ql2, C2cd6, Cabcoco1, Cables1, Cabs1, Cabyr, Cacna1a, Cacna2d2, Cacnb4, Cacng2, Cadm1, Calr3, Camk2g, Camk4, Camsap3,
Canx, Capza3, Car2, Cask, Catip, Catsper1, Catsper2, Catsper3, Catsper4, Catsperd, Catsperz, Cav1, Cbfa2t2, Cbs, Cbx3, Cby1, Cby3, Ccdc136, Ccdc146, Ccdc157, Ccdc159, Ccdc178, Ccdc180, Ccdc181, Ccdc183,
Ccdc188, Ccdc191, Ccdc28a, Ccdc34, Ccdc38, Ccdc40, Ccdc42, Ccdc62, Ccdc63, Ccdc87, Ccer1, Ccin, Ccna1, Ccnb1ip1, Ccnb2, Ccnb3, Ccnd2, Ccne2, Ccnt2, Ccnyl1, Ccs, Cd24a, Cd320, Cd46, Cd59b,
Cd9, Cdc14a, Cdc14b, Cdc20, Cdc23, Cdc25b, Cdc34, Cdh23, Cdk16, Cdk2, Cdk4, Cdk5rap2, Cdk6, Cdkn1b, Cdkn1c, Cdkn2a, Cdo1, Cds1, Ceacam10, Cebpa, Cebpb, Celf1, Celsr1, Cenpb, Cenpv,
Cep126, Cep128, Cep131, Cep19, Cep250, Cep290, Cep295, Cep41, Cep63, Cep68, Cep70, Cep78, Ces5a, Cetn1, Cfap119, Cfap157, Cfap206, Cfap43, Cfap44, Cfap45, Cfap47, Cfap52, Cfap53, Cfap54, Cfap57,
Cfap58, Cfap61, Cfap65, Cfap69, Cfap70, Cfap91, Cfap97d1, Cfb, Cftr, Cga, Chd5, Chd7, Chdh, Chrna7, Chst10, Chst14, Chst15, Chst8, Chsy3, Chtf18, Cib1, Cib4, Cibar1, Cimap3, CK137956,
Cks2, Clcn1, Clcn2, Clcn3, Cldn11, Clgn, Clic4, Clip1, Cln3, Cln8, Clpp, Clspn, Clxn, Cmtm4, Cnbd2, Cnot7, Cnpy4, Cntd1, Cntln, Cntnap1, Cntrob, Cobl, Col17a1, Col1a1, Col4a1,
Comt, Cops7a, Cox6b2, Cox7b2, Cpa2, Cpa6, Cpe, Cpeb1, Cpeb3, Cplx1, Cpsf6, Creld2, Crem, Crisp2, Crtc1, Crybb2, Csf1, Csf1r, Csf2, Csgalnact1, Csl, Csnk1g2, Csnk2a2, Cst3, Cstf2t,
Ct55, Ctnna2, Ctnnb1, Cul4a, Cux1, Cxcl14, Cylc1, Cyp11b1, Cyp17a1, Cyp19a1, Cyp27b1, Cyp2c70, Cyp2j5, Cyp7b1, Cyrib, D1Pas1, D6Ertd527e, D930020B18Rik, Dab1, Dact1, Dazap1, Dazl, Dcaf15, Dcaf17, Dcaf8,
Dcn, Dcst1, Dcst2, Dcun1d1, Dcx, Ddc, Ddhd1, Ddr2, Ddx19b, Ddx25, Ddx4, Defb19, Defb20, Derl2, Dgka, Dguok, Dhcr24, Dhh, Dicer1, Dido1, Dio3, Dip2c, Dkc1, Dlec1, Dlgap5,
Dlk1, Dll3, Dmbx1, Dmc1, Dmd, Dmrt1, Dmrtc2, Dnaaf5, Dnaaf6rt, Dnah1, Dnah10, Dnah11, Dnah17, Dnah2, Dnah3, Dnah8, Dnai3, Dnai4, Dnai7, Dnaja1, Dnaja2, Dnajc6, Dnali1, Dnd1, Dnhd1,
Dnmt1, Dnmt3c, Dnmt3l, Dpcd, Dppa3, Dppa4, Dpy19l1, Dpy19l2, Drc1, Drc7, Drd2, Dse, Dsg3, Duox2, Dusp7, Dync1h1, Dync1li2, Dynlrb2, Dynlt2a1, Dynlt2b, Dzip1, E2f4, E330023G01Rik, Ebf2, Eda,
Edaradd, Eef2k, Efcab5, Efcab9, Efemp1, Efna5, Efnb2, Efr3b, Egfr, Egr1, Egr4, Ehd1, Ehd4, Eif2ak4, Eif2s2, Eif2s3y, Eif4e1b, Eif4h, Elapor1, Elavl2, Elavl4, Elk1, Elovl2, Elovl4, Elovl5,
Emc10, Emx1, En1, En2, Enkur, Eno4, Enpp1, Entpd5, Epb41l2, Epha1, Epha4, Ephb6, Eqtn, Ercc1, Ercc2, Ercc6l, Erp29, Esr1, Esr2, Etnk2, Etv4, Etv5, Evc, Evx2, Ewsr1,
Exo1, Exosc10, Eya1, Eya4, Ezh1, Ezhip, F10, F13a1, F2r, Faap20, Fads2, Faf1, Fam149b, Fam170a, Fam209, Fam227b, Fam50b, Fam91a1, Fanca, Fancb, Fancc, Fancd2, Fance, Fancg, Fanci,
Fancl, Fancm, Far1, Fau, Fbn2, Fbxo22, Fbxo24, Fbxo38, Fbxo43, Fbxo47, Fbxo7, Fech, Fer1l5, Fes, Fetub, Fga, Fgf23, Fgfr2, Fgfr3, Fgg, Fhl2, Fhl5, Figla, Fign, Fkbp4,
Fkbp6, Flna, Fmn1, Fmn2, Fndc3a, Fndc9, Foxa2, Foxa3, Foxi1, Foxj1, Foxl2, Foxn1, Foxo3, Foxo4, Foxp3, Frem2, Frey1, Frmd5, Fshb, Fshr, Fsip1, Fsip2, Fst, Fus, Fzd1,
Fzd4, Gabbr1, Gabra1, Gabrb1, Gabrb3, Gabrd, Gabre, Gabrg2, Gadd45g, Gal3st1, Galnt3, Galntl5, Galt, Gamt, Gapdhs, Garin1a, Garin1b, Garin3, Garin5a, Garin5b, Gas2, Gas2l1, Gas2l2, Gata5, Gata6,
Gatm, Gba2, Gcgr, Gclm, Gdf5, Gdf7, Gdf9, Gfm1, Gfus, Gga1, Ggnbp1, Ggnbp2, Ggt1, Gh, Ghr, Ghrh, Ghrhr, Gja1, Gja4, Gk2, Gkn1, Glb1, Glra1, Glrb, Gm38999,
Gm773, Gmcl1, Gmnc, Gnao1, Gnaz, Gng13, Gnl1, Gnpat, Gnptab, Gnrh1, Gnrhr, Golga2, Golga3, Gopc, Gorasp2, Gpat2, Gpd2, Gpr149, Gpr3, Gprc6a, Gpx4, Gpx5, Greb1, Grem2, Grhl2,
Gria3, Grid2, Grin1, Grm1, Grm7, Gsk3a, Gsta4, Gsx1, Gt(ROSA)26Sor, Gtf2a1, Gtf2i, Gtsf1, Guf1, Gusb, Gykl1, H1f7, H2-Ab1, H2al2a, H2bl1, H3f3a, H3f3b, H3f4, Hadh, Hba-x, Hbs1l,
Hcn2, Hcst, Hdac2, Hddc3, Hectd3, Helq, Henmt1, Herc1, Herc2, Herc4, Hexa, Hexb, Hfm1, Hip1, Hipk4, Hjv, Hk1, Hmces, Hmga1, Hmga2, Hmgb2, Hmmr, Hmox1, Hmx3, Hnf1a,
Hoatz, Hook1, Hormad1, Hormad2, Hoxa10, Hoxa11, Hoxa13, Hoxd11, Hoxd13, Hr, Hsd17b1, Hsd17b14, Hsd17b3, Hsd17b4, Hsdl2, Hsf1, Hsf2, Hsf2bp, Hsf5, Hsfy2, Hsp90aa1, Hspa2, Hspa4, Hspa4l, Hspbp1,
Htr2b, Hydin, Ica1l, Idh3b, Ifitm5, Ifng, Ift56, Ift70a1, Ift74, Iftap, Igf1, Igf2r, Igfals, Igfbp7, Igsf11, Ikbkg, Il11, Il11ra1, Il18rap, Il1rn, Il2rb, Il3, Il33, Il6st, Immp2l,
Ing2, Inha, Inhba, Inhbb, Inka1, Inpp5b, Insl3, Insl5, Insl6, Insm2, Ip6k1, Ip6k3, Iqcc, Iqcf1, Iqcg, Iqch, Iqcn, Iqub, Irgc, Irs2, Irs4, Itgb3, Ivl, Izumo1, Izumo1r,
Izumo3, Jade1, Jag2, Jam3, Jkamp, Jund, Kash5, Kat6a, Katnal1, Katnal2, Katnb1, Kbtbd2, Kcng4, Kcnj6, Kcnma1, Kcnn2, Kcnu1, Kctd13, Kctd19, Kdm1b, Kdm3a, Kdm3b, Kdm5b, Khdc3, Khdrbs1,
Khdrbs3, Kif18a, Kif19a, Kif6, Kif9, Kiss1r, Kit, Kitl, Kl, Klf3, Klhl10, Klhl20, Kmt2a, Kmt2b, Kmt2c, Kmt2e, Knstrn, Kpna1, Kpna2, Kpna4, Kpna6, Kpna7, Krt8, Ky, L1cam,
L2hgdh, Lamp2, Lancl1, Large1, Lats1, Lbh, Lbr, Lca5l, Lcn2, Lcn9, Ldhc, Leat1, Lep, Lepr, Lfng, Lgr4, Lhb, Lhcgr, Lhfpl2, Lhx3, Lhx8, Lhx9, Lif, Lig4, Lin28a,
Lipc, Lipe, Lkaaear1, Llcfc1, Lmna, Lmtk2, Lmtk3, Lmx1a, Lnpk, Lpar3, Lpin1, Lpp, Lrguk, Lrig3, Lrp4, Lrp8, Lrpap1, Lrrc23, Lrrc46, Lrrc52, Lrrc56, Lrrc71, Lrrc8a, Lrrcc1, Lrriq1,
Lsm14b, Lsr, Lum, Ly6k, Lypd4, Lztfl1, M1ap, Mab21l1, Mad2l2, Mael, Maf1, Mafb, Magel2, Mak, Man2a2, Map1b, Map2, Map3k2, Map3k4, Map7, Mapk6, Mapk8ip2, Marchf6, Marcksl1, Marf1,
Mark2, Maz, Mbd1, Mbd2, Mbtps1, Mc4r, Mcidas, Mcm8, Mcm9, Mcmdc2, Mcoln3, Mcph1, Mdc1, Mecom, Mecp2, Mei1, Meig1, Meikin, Meiob, Meioc, Mep1a, Mep1b, Metap1, Mettl13, Mettl23,
Mettl4, Mettl5, Mex3b, Mfge8, Mfsd14a, Mfsd6l, Mgat2, Mgrn1, Mir202, Mir378b, Mir505, Mir9-3, Misfa, Mitf, Mkks, Mkrn2, Mlh1, Mlh3, Mlx, Mlxipl, Mmaa, Mmel1, Mmp12, Mmp14, Mmp9,
Mmrn1, Mns1, Morc1, Morc2b, Morn2, Mos, Mov10l1, Mpp1, Mpst, Mpz, Mrc1, Mre11a, Mrnip, Mroh9, Msh4, Msh5, Msi2, Mta2, Mtcl1, Mtdh, Mtf2, Mtm1, Mtmr14, Muc16, Mybl1,
Myc, Mycbpap, Myo6, Myo7a, Naa10, Naa11, Nacc1, Nadsyn1, Nanos2, Nanos3, Nat1, Nbn, Ncald, Ncoa2, Ncoa3, Ncoa5, Ncoa6, Ndc1, Ndrg3, Ndufs6, Nectin2, Nectin3, Neil1, Nek1, Nek7,
Nell2, Nemp1, Neurl1a, Nexmif, Nf1, Nfatc3, Nfe2l2, Nfia, Nfkb2, Nherf1, Nhlh2, Nicol1, Nkapl, Nkd1, Nkd2, Nkx1-1, Nkx2-2, Nlrp14, Nlrp2, Nlrp3, Nlrp4f, Nlrp5, Nobox, Nos1, Nos2,
Nos3, Notch3, Npc1, Npepps, Npffr1, Npffr2, Nphp1, Nphp4, Npm2, Npr2, Npr3, Npy1r, Nr0b1, Nr1d1, Nr2c2, Nr2e1, Nr2f2, Nr5a1, Nr5a2, Nrarp, Nrg2, Nrip1, Nrp2, Nsmf, Nsun2,
Nsun7, Ntf3, Ntf5, Ntmt1, Nudcd3, Numbl, Nup107, Nup210l, Nutm1, Nutm2, Nxf2, Nxph1, Oas1d, Oaz3, Oca2, Ocln, Odad2, Odf1, Odf2, Odf4, Ogdhl, Olfm1, Ooep, Ophn1, Oprk1,
Oprm1, Or4m1, Orai1, Osbp2, Otc, Otog, Otx1, Otx2, Ovch2, Ovol1, Oxtr, P2rx1, Pa2g4, Pabpc1l, Pabpn1l, Pacrg, Pacsin1, Padi6, Pafah1b1, Pafah1b2, Pah, Paip1, Paip2, Pank2, Panx3,
Papolb, Pappa, Parp1, Parp11, Parp12, Parp6, Pate4, Patl2, Patz1, Pax6, Pax8, Pcm1, Pcna, Pcsk1, Pcsk2, Pcsk4, Pcsk6, Pcyt1b, Pdcl2, Pde3a, Pde4d, Pdgfb, Pdgfd, Pdilt, Pdp1,
Per1, Per2, Pex7, Pfdn5, Pfkfb4, Pfn3, Pfn4, Pgap1, Pgap6, Pgk2, Pgm3, Pgr, Phb2, Phf13, Phf7, Pi4k2a, Pick1, Pik3cb, Pin1, Pip5k1a, Pip5k1b, Pithd1, Pitx3, Piwil1, Piwil2,
Piwil4, Pkd1, Pkd1l2, Pkhd1, Pla2g2c, Pla2g3, Pla2g4a, Pla2g6, Plag1, Plcb1, Plcb2, Plcd4, Plcz1, Pld6, Plekha1, Plg, Plin2, Pltp, Pmfbp1, Pmis2, Pmp22, Pms2, Pnldc1, Poc1a, Poc1b,
Pole4, Polg, Polr3h, Pomgnt1, Pomk, Por, Porcn, Postn, Pot1a, Pot1b, Pou1f1, Pou2af3, Pou4f3, Pou5f2, Ppard, Pparg, Ppargc1a, Ppm1d, Ppp1cc, Ppp1r13l, Ppp2r1b, Ppp3cc, Ppp3r2, Ppp4r1, Ppp5c,
Pramel1, Pramel12, Pramel13, Prdm14, Prdm9, Primpol, Prkaa1, Prkaca, Prkar1a, Prkce, Prkcq, Prkg1, Prkra, Prl, Prl3c1, Prl4a1, Prl7d1, Prlr, Prm1, Prm2, Prnd, Prnp, Prop1, Prr19, Prss37,
Prss50, Prss54, Prss55, Prss59, Psen1, Psip1, Psma8, Psmc3ip, Psme4, Pspc1, Ptch1, Ptdss2, Ptger2, Ptgs2, Pth2, Ptk2b, Ptp4a2, Ptpn11, Ptpn14, Ptpn6, Ptprj, Ptprs, Pttg1, Ptx3, Pum1,
Qki, Qrich2, Rabggta, Rabl2, Rad18, Rad21, Rad21l, Rad23b, Rad50, Rad51c, Ramp2, Ranbp1, Ranbp9, Rap1b, Rapgef6, Rara, Rarg, Rbm44, Rbm46, Rbm5, Rbmxl2, Rbpms2, Rcan1, Rec114, Rec8,
Redic1, Reep6, Relb, Reln, Rem2, Resf1, Ret, Rfwd3, Rfx2, Rfx8, Rhbdf2, Rhcg, Rhobtb2, Rhobtb3, Rhox13, Rif1, Rimbp3, Rimklb, Riok3, Rit1, Rln1, Rnf111, Rnf114, Rnf133, Rnf138,
Rnf141, Rnf168, Rnf17, Rnf212, Rnf216, Rnf41, Rnf8, Ropn1, Ror2, Rora, Rorb, Ros1, Rpl10l, Rpl38, Rpl39l, Rplp1, Rps21, Rps6ka3, Rsph1, Rsph6a, Rspo1, Rspo2, Rtp1, Rtp2, Runx1t1,
Rxfp1, Rxfp2, Rxrb, S1pr2, S1pr3, Safb, Samd4, Sanbr, Sat1, Sbf1, Scai, Scaper, Scara5, Scarb1, Sccpdh, Scd1, Scd2, Scmh1, Scml2, Scn1a, Scube1, Scyl1, Sdccag8, Sec23ip, Selenop,
Semg1, Septin10, Septin12, Septin4, Serpina5, Serpinc1, Serpine2, Setd3, Setd6, Setx, Sf3b1, Sfrp4, Sftpc, Sgms1, Sgo2a, Sgpl1, Sgta, Sh2b1, Sh3pxd2b, Shank1, Sharpin, Shcbp1l, Siah1a, Sik3, Sirt1,
Sirt6, Six5, Six6, Slc11a2, Slc12a2, Slc12a6, Slc13a1, Slc19a2, Slc22a14, Slc25a28, Slc25a31, Slc25a42, Slc26a8, Slc2a3, Slc2a8, Slc30a1, Slc30a7, Slc34a1, Slc35c1, Slc35g3, Slc45a2, Slc4a2, Slc6a5, Slc6a6, Slc7a7,
Slc9a1, Slc9a2, Slc9a3, Slc9a8, Slc9c1, Slirp, Slx4, Smad1, Smad3, Smad5, Smad7, Smap2, Smarca2, Smarcad1, Smc1b, Smc6, Smcp, Smpd3, Smpd4, Sms, Smtn, Snai2, Snap25, Socs2, Sod1,
Sohlh1, Sohlh2, Sox14, Sox17, Sox2, Sox3, Sox30, Sox8, Sp4, Spa17, Spaca1, Spaca4, Spaca6, Spag11a, Spag16, Spag17, Spag4, Spag6l, Spag9, Spast, Spata16, Spata2, Spata20, Spata22, Spata33,
Spata46, Spata6, Spatc1l, Spdya, Spef2, Spem1, Spem2, Spidr, Spink2, Spmap2, Spo11, Spocd1, Sppl2c, Sppl3, Spred2, Spta1, Sptb, Sptbn4, Src, Srd5a1, Sry, Ss18l1, Ssh2, Ssmem1, Stag3,
Stam, Stap1, Sting1, Stk11, Stk33, Stk35, Stk36, Stk39, Stmn2, Stoml2, Strada, Strbp, Stub1, Stx2, Styx, Styxl1, Sulf2, Sult1e1, Sun1, Sun3, Sun5, Surf1, Swsap1, Syce1, Syce2,
Syce3, Sycp1, Sycp2, Sycp2l, Sycp3, Sypl1, Syt2, Syt7, T, Tac2, Tacr3, Taf4b, Taf7l, Tafazzin, Taldo1, Tarbp2, Tasp1, Tbc1d20, Tbc1d21, Tbc1d8, Tbccd1, Tbpl1, Tbpl2, Tbx15, Tbx3,
Tbx6, Tcf23, Tcf3, Tcfl5, Tcl1, Tcte1, Tdrd1, Tdrd12, Tdrd5, Tdrd6, Tdrd7, Tdrd9, Tdrkh, Teddm1a, Tekt2, Tekt4, Tent5a, Tent5b, Tent5c, Tent5d, Terb1, Terb2, Terc, Tert, Teshl,
Tesmin, Tet1, Tex101, Tex12, Tex14, Tex15, Tex19.1, Tex38, Tex44, Tex46, Tex50, Tg, Tgfb1, Tgfbr3, Tgfbr3l, Tgif1, Thbs1, Thra, Thumpd1, Tial1, Timp1, Tinagl1, Tinf2, Tiparp, Tk1,
Tkt, Tle4, Tle6, Tlr6, Tm9sf2, Tm9sf5, Tmc5, Tmc7, Tmco1, Tmem203, Tmem209, Tmem217, Tmem225, Tmem232, Tmem248, Tmem249, Tmem263, Tmem60, Tmem81, Tmem95, Tmf1, Tmprss12, Tmprss6, Tmub1, Tnfaip3,
Tnfaip6, Tnfsf11, Tnp1, Tnp2, Tnrc6b, Tns1, Tns2, Top3b, Topaz1, Topors, Tpgs1, Tpgs2, Tppp2, Tpst1, Tpst2, Traf3ip2, Traf4, Trappc2l, Trappc9, Trex1, Trim28, Trim32, Trim36, Trim37, Trim41,
Trim42, Trim66, Trip13, Trp53bp1, Trp73, Trpc5, Trpv6, Tsc22d3, Tsga10, Tsga8, Tshb, Tshr, Tsix, Tsks, Tsn, Tsnaxip1, Tspyl5, Tssk2, Tssk3, Tssk4, Tssk6, Tsx, Ttc21a, Ttc29, Ttc6,
Ttll1, Ttll5, Ttll9, Ttpa, Tubb2b, Tubb4b, Tulp2, Txnrd3, Tyr, Tyrobp, Tyrp1, Tysnd1, Ubap2l, Ubb, Ube2a, Ube2b, Ube2g1, Ube2j1, Ube2j2, Ube2q1, Ube2s, Ube2w, Ube3a, Ube3b, Ubl7,
Ubn2, Ubr2, Uchl1, Uhrf2, Unc5c, Upf3a, Upk1a, Usf2, Usp1, Usp14, Usp19, Usp2, Usp26, Usp29, Usp42, Utp14b, Vangl2, Vasn, Vdac3, Vdr, Vegfa, Vgf, Vipr2, Vps13a, Vps13b,
Vps54, Vrk1, Vsx2, Wdr11, Wdr48, Wdr62, Wee2, Wfdc15a, Wfs1, Wipf3, Wnt3a, Wnt6, Wnt7a, Wsb2, Wt1, Wwc2, Wwox, Wwtr1, Xdh, Xkr8, Xpa, Xpo4, Xrcc5, Xrcc6, Ybx2,
Ybx3, Ythdc2, Ythdf2, Ywhae, Zar1, Zbed3, Zbtb16, Zbtb7b, Zc3h14, Zc3hc1, Zcchc8, Zcwpw1, Zdhhc19, Zeb1, Zfhx3, Zfp105, Zfp143, Zfp148, Zfp296, Zfp318, Zfp36l2, Zfp384, Zfp42, Zfp541, Zfp628,
Zfx, Zfy2, Zglp1, Zic3, Zmym3, Znhit3, Zp1, Zp2, Zp3, Zpbp, Zpbp2, Zrsr2, Zscan10, Zscan21, Zswim7

Gene list: MP_ABNORMAL_FERTILITY_FECUNDITY
anomaly in the reproductive capability of an organism or population to produce live offspring
Exact source: MP:0002161
